Disease: congenital symmetric circumferential skin creases 1
Species: Danio rerio
Database: Alliance of Genome Resources disease annotations
Description: A multiple benign circumferential skin creases on limbs characterized by folding of excess skin, which leads to ringed creases, primarily of the limbs, intellectual disability, cleft palate, and dysmorphic features that has material basis in heterozygous mutation in the TUBB gene on chromosome 6p21.33.
Identifier: DOID:0112242
Synonyms: CSCSC1; MULTIPLE BENIGN CIRCUMFERENTIAL SKIN CREASES ON LIMBS 1
Parent terms: is a autosomal dominant disease; is a multiple benign circumferential skin creases on limbs
Evidence codes: IEA electronic annotation

Associated genes (1):
- tubb5 (tubulin, beta 5): implicated via orthology, IEA based on TUBB (Hsa)
